GO term: positive regulation of sprouting of injured axon
Species: Rattus norvegicus
Database: Gene Ontology annotations
Description: Any process that activates, maintains or increases the rate of sprouting of an injured axon.
Identifier: GO:0048687
Synonyms: up regulation of sprouting of injured axon; up-regulation of sprouting of injured axon; upregulation of sprouting of injured axon
Parent terms: is a positive regulation of cell growth; is a positive regulation of developmental growth; is a positive regulation of axon regeneration; is a regulation of sprouting of injured axon
Regulates: positively regulates sprouting of injured axon
Child terms with annotated genes: positive regulation of axon extension involved in regeneration (2); positive regulation of collateral sprouting of injured axon (2)
Aspect: biological process
Evidence codes: IMP mutant phenotype

Genes annotated directly (1):
- Pum2 (pumilio RNA-binding family member 2): involved in, IMP PMID:31606248

Further genes annotated to more specific terms (3):
Lrp1, Ntrk3, Rtn4
